Gene list: Hyper-Beta-Alaninemia
Species: Homo sapiens
Database: Harmonizome dataset DisGeNET Gene-Phenotype Associations
Link: https://www.disgenet.org/browser/0/1/0/C0268630
Set type: phenotype
Association: gene-phenotype associations curated from genetic association studies
Measurement: genetic association by data aggregation from genome-wide association and other genetic association studies

Genes (29):
ATP5F1A, CA5A, COQ9, FBP1, FBXL4, LIPT2, MICOS13, MIPEP, MRPL3, MT-ATP6, MT-ND1, MT-ND2, MT-ND3, MT-ND4, MT-ND5, MT-ND6, NAGS, NDUFA13, PC, PDHA1, PDHX, PNPLA8, POLG, RRM2B, SLC7A7,
TMEM126B, TMEM70, TRMT10C, TYMP
